Organism: Homo sapiens
Source: Harmonizome
curated annotations of genes with molecular functions

## adenosine-phosphate deaminase activity
Catalysis of the reaction: an adenosine-phosphate + H20 = an inosine phosphate + NH3. Catalyzes the deamination of AMP, ADP or ATP. (Gene Ontology, GO_0047623)
Genes: AMPD1, AMPD2, AMPD3

## tRNA-dihydrouridine17 synthase activity
Genes: DUS1L

## ribonuclease inhibitor activity
Stops, prevents or reduces the activity of a ribonuclease, any enzyme that catalyzes the hydrolysis of phosphodiester bonds in chains of RNA. (Gene Ontology, GO_0008428)
Genes: ABCE1, RNASEH1, TMBIM6

## alpha-1,3-mannosylglycoprotein 2-beta-N-acetylglucosaminyltransferase activity
Catalysis of the reaction: 3-(alpha-D-mannosyl)-beta-D-mannosyl-R + UDP-N-acetyl-alpha-D-glucosamine = 3-(2-[N-acetyl-beta-D-glucosaminyl]-alpha-D-mannosyl)-beta-D-mannosyl-R + H(+) + UDP. (Gene Ontology, GO_0003827)
Genes: MOGAT1

## D-glucose:proton symporter activity
Genes: SLC45A1, SLC45A2

## uridine kinase activity
Catalysis of the reaction: ATP + uridine = ADP + UMP. (Gene Ontology, GO_0004849)
Genes: CMPK1, UCK1, UCK2, UCKL1

## interleukin-27 binding
Interacting selectively and non-covalently with interleukin-27. (Gene Ontology, GO_0045513)
Genes: IL12A

## interleukin-1 receptor activity
Combining with interleukin-1 to initiate a change in cell activity. Interleukin-1 is produced mainly by activated macrophages and is involved in the inflammatory response. (Gene Ontology, GO_0004908)
Genes: IL1R1, IL1R2, IL1RAP, IL1RAPL2, IL36R

## alpha-(1,2)-fucosyltransferase activity
Catalysis of the transfer of an L-fucosyl group from GDP-beta-L-fucose to an acceptor molecule to form an alpha-(1->2) linkage. (Gene Ontology, GO_0031127)
Genes: FUT1, FUT2

## peptide butyryltransferase activity
Genes: EP300, KAT5

## Toll-like receptor 4 binding
Interacting selectively and non-covalently with a Toll-like 4 protein, a pattern recognition receptor that binds bacterial lipopolysaccharide (LPS) to initiate an innate immune response. (Gene Ontology, GO_0035662)
Genes: DAB2IP, S100A8, S100A9, TIRAP

## NAD-dependent protein lipoamidase activity
Genes: SIRT4

## N-formyl peptide receptor activity
Combining with an N-formyl peptide to initiate a change in cell activity. (Gene Ontology, GO_0004982)
Genes: FPR1, FPR2, FPR3, GPR32

## 1-alpha,25-dihydroxyvitamin D3 24-hydroxylase activity
Catalysis of the hydroxylation of C-24 of 1-alpha,25-hydroxycholecalciferol (25-hydroxyvitamin D3; calcitriol). (Gene Ontology, GO_0030342)
Genes: CYP24A1

## phosphoribosylaminoimidazole carboxylase activity
Catalysis of the reaction: 5-amino-1-(5-phospho-D-ribosyl)imidazole-4-carboxylate + 2 H(+) = 5-amino-1-(5-phospho-D-ribosyl)imidazole + CO(2). (Gene Ontology, GO_0004638)
Genes: PAICS

## glutaminyl-tRNA synthase (glutamine-hydrolyzing) activity
Catalysis of the reaction: L-glutamine + glutamyl-tRNA(Gln) + ATP = L-glutamate + glutaminyl-tRNA(Gln) + phosphate + ADP. (Gene Ontology, GO_0050567)
Genes: GATB, QRSL1

## glucuronosyl-N-acetylglucosaminyl-proteoglycan 4-alpha-N-acetylglucosaminyltransferase activity
Catalysis of the reaction: beta-D-glucuronosyl-(1,4)-N-acetyl-alpha-D-glucosaminyl-proteoglycan + UDP-N-acetyl-D-glucosamine = N-acetyl-alpha-D-glucosaminyl-(1,4)-beta-D-glucuronosyl-(1,4)-N-acetyl-alpha-D-glucosaminyl-proteoglycan + UDP. (Gene Ontology, GO_0050508)
Genes: EXT1, EXT2, EXTL1

## ornithine aminotransferase activity
Genes: OAT

## sulfinoalanine decarboxylase activity
Catalysis of the reaction: 3-sulfino-L-alanine = hypotaurine + CO2. (Gene Ontology, GO_0004782)
Genes: CSAD

## N(6)-L-threonylcarbamoyladenine synthase activity
Genes: OSGEP, OSGEPL1

## kisspeptin receptor binding
Genes: KISS1

## cysteine-S-conjugate beta-lyase activity
Catalysis of the reaction: RS-CH2-CH(NH3+)COO- = RSH + NH3 + pyruvate. (Gene Ontology, GO_0047804)
Genes: KYAT1

## purine-specific nucleoside:sodium symporter activity
Catalysis of the transfer of a solute or solutes from one side of a membrane to the other according to the reaction: purine(out) + Na+(out) = nucleoside(in) + Na+(in). (Gene Ontology, GO_0015390)
Genes: SLC28A3

## retinol binding
Interacting selectively and non-covalently with retinol, vitamin A1, 2,6,6-trimethyl-1-(9'-hydroxy-3',7'-dimethylnona-1',3',5',7'-tetraenyl)cyclohex-1-ene, one of the three components that makes up vitamin A. Retinol is an intermediate in the vision cycle and it also plays a role in growth and differentiation. (Gene Ontology, GO_0019841)
Genes: ADH7, CYP27C1, CYP2W1, RBP1, RBP3, RBP4

## interleukin-2 receptor binding
Interacting selectively and non-covalently with the interleukin-2 receptor. (Gene Ontology, GO_0005134)
Genes: IL2, IL21, TIMM50

## cadmium ion binding
Interacting selectively and non-covalently with cadmium (Cd) ions. (Gene Ontology, GO_0046870)
Genes: MT3, NANOS1, NANOS3, PRM2, SLC11A2

## GMP synthase (glutamine-hydrolyzing) activity
Catalysis of the reaction: ATP + xanthosine 5'-phosphate + L-glutamine + H2O = AMP + diphosphate + GMP + L-glutamate. (Gene Ontology, GO_0003922)
Genes: GMPS

## vasopressin receptor activity
Combining with vasopressin to initiate a change in cell activity. (Gene Ontology, GO_0005000)
Genes: AVPR1A, AVPR1B, AVPR2, INPP5K, NLRP6, OXTR

## 11-cis retinal binding
Interacting selectively and non-covalently with 11-cis retinal, an isomer of retinal that plays an important role in the visual process in most vertebrates. 11-cis retinal combines with opsin in the rods (scotopsin) to form rhodopsin or visual purple. Retinal is one of the three compounds that makes up vitamin A. (Gene Ontology, GO_0005502)
Genes: ABCA4, CYP27C1, OPN3, OPN4, OPN5, RHOD

## diacylglycerol O-acyltransferase activity
Catalysis of the reaction: acyl-CoA + 1,2-diacylglycerol = CoA + triacylglycerol. (Gene Ontology, GO_0004144)
Genes: DGAT1, DGAT2, DGAT2L6, MOGAT1, MOGAT2, MOGAT3


Collection: GO Molecular Function Annotations 2025
